Organism: Mus musculus
Source: Alliance of Genome Resources curated wild-type expression
Aspect: anatomical structure

Genes expressed here (12):
- Septin1 (septin 1): (TS28, immunohistochemistry) PMID:32146512
- Rspo1 (R-spondin 1): (TS28, RNA in situ) PMID:37651925
- Dlg4 (discs large MAGUK scaffold protein 4): (TS28, immunohistochemistry) PMID:26972007
- Tnfsf13 (tumor necrosis factor (ligand) superfamily, member 13): (TS28, immunohistochemistry) PMID:24444792
- Lpar4 (lysophosphatidic acid receptor 4): (TS28, immunohistochemistry) PMID:41411209
- Tnfrsf17 (tumor necrosis factor receptor superfamily, member 17): (TS28, immunohistochemistry) PMID:24444792
- Map2 (microtubule-associated protein 2): (TS28, immunohistochemistry) PMID:24444792
- Syp (synaptophysin): (TS28, immunohistochemistry) PMID:26972007
- Slc17a7 (solute carrier family 17 (sodium-dependent inorganic phosphate cotransporter), member 7): (TS28, immunohistochemistry) PMID:28864826
- Pvalb (parvalbumin): (TS28, immunohistochemistry) PMID:25761792
- Slc32a1 (solute carrier family 32 (GABA vesicular transporter), member 1): (TS28, immunohistochemistry) PMID:28864826
- Sst (somatostatin): (TS28, knock-in reporter) PMID:22246433

Structure: CA1 stratum radiatum
Identifier: EMAPA:36734
Parent terms: part of hippocampus CA1; part of hippocampus stratum radiatum
